Organism: Caenorhabditis elegans
Source: Alliance of Genome Resources curated wild-type expression

Genes expressed here (3):
- fbxl-4 (F-box domain-containing protein): (Nematoda Life Stage, in situ reporter) PMID:11997343
- mls-1 (T-box transcription factor mls-1): (Nematoda Life Stage, in situ reporter) PMID:11799068
- unc-53 (Adapter protein unc-53;Calponin-homology (CH) domain-containing protein): (Nematoda Life Stage, in situ reporter) PMID:12091307

Structure: M.vrpaapap
Vulval muscle 2, of lineage M.vrpaapap.
Identifier: WBbt:0004848
Parent terms: is a vm2
